Gene list: nisch
Species: Homo sapiens
Database: Harmonizome dataset GeneRIF Biological Term Annotations
Description: nischarin. This gene encodes a nonadrenergic imidazoline-1 receptor protein that localizes to the cytosol and anchors to the inner layer of the plasma membrane. The orthologous mouse protein has been shown to influence cytoskeletal organization and cell migration by binding to alpha-5-beta-1 integrin. In humans, this protein has been shown to bind to the adapter insulin receptor substrate 4 (IRS4) to mediate translocation of alpha-5 integrin from the cell membrane to endosomes. Expression of this protein was reduced in human breast cancers while its overexpression reduced tumor growth and metastasis; possibly by limiting the expression of alpha-5 integrin. In human cardiac tissue, this gene was found to affect cell growth and death while in neural tissue it affected neuronal growth and differentiation. Alternative splicing results in multiple transcript variants encoding differerent isoforms. Some isoforms lack the expected C-terminal domains of a functional imidazoline receptor. [provided by RefSeq, Jan 2013] (NCBI Entrez Gene Database, 11188)
Set type: biological term
Association: gene-biological term associations from literature-supported statements describing functions of genes
Measurement: association by literature curation

Genes (2):
NISCH, LYPLAL1
